FBXO32 (Homo sapiens): relations recorded in curated interaction databases

FBXO32 interacts with ACACA (BioGRID) [PMID 33462405]; ACO1 (BioGRID) [PMID 33462405]; ACOT9 (BioGRID) [PMID 33462405]; AGL (BioGRID) [PMID 33462405]; AIFM2 (BioGRID) [PMID 33462405]; AKAP12 (BioGRID) [PMID 33462405]; AKAP8 (BioGRID) [PMID 33462405]; AP1G1 (BioGRID) [PMID 29142217]; AP3B1 (BioGRID) [PMID 33462405]; APPL1 (BioGRID) [PMID 33462405]; ARIH1 (BioGRID) [PMID 33462405]; ARMT1 (BioGRID) [PMID 33462405]; ASCC3 (BioGRID) [PMID 33462405]; ASNS (BioGRID) [PMID 33462405]; ATAD3A (BioGRID) [PMID 33462405]; ATF2 (BioGRID) [PMID 34272480]; ATP2B1 (BioGRID) [PMID 33462405]; ATR (BioGRID) [PMID 29805624]; ATXN10 (BioGRID) [PMID 33462405]; AUP1 (BioGRID) [PMID 33462405]; BABAM1 (BioGRID) [PMID 33462405]; BICD2 (BioGRID) [PMID 33462405]; BRIX1 (BioGRID) [PMID 33462405]; C5orf22 (BioGRID) [PMID 33462405]; CARM1 (BioGRID) [PMID 33462405].
FBXO32 interacts with CDC34 (BioGRID) [PMID 19073596]; CDK11B (BioGRID) [PMID 33462405]; CDK9 (BioGRID) [PMID 33462405]; CDKN1A (BioGRID) [PMID 21546904]; CEP131 (BioGRID) [PMID 33462405]; CEP43 (BioGRID) [PMID 33462405]; CFL1 (BioGRID) [PMID 35271311]; CKAP5 (BioGRID) [PMID 33462405]; CLIP1 (BioGRID) [PMID 33462405]; CLPB (BioGRID) [PMID 33462405]; CLPX (BioGRID) [PMID 33462405]; CNOT1 (BioGRID) [PMID 33462405]; COPG2 (BioGRID) [PMID 33462405]; COPS3 (BioGRID) [PMID 33462405]; COPS4 (BioGRID) [PMID 33462405]; COPS6 (BioGRID) [PMID 33462405]; CPSF1 (BioGRID) [PMID 33462405]; CPSF7 (BioGRID) [PMID 33462405]; CRNKL1 (BioGRID) [PMID 33462405]; CSTF1 (BioGRID) [PMID 33462405]; CSTF3 (BioGRID) [PMID 33462405]; CTBP1 (BioGRID) [PMID 29142217]; CTNND1 (BioGRID) [PMID 33462405]; CTPS1 (BioGRID) [PMID 33462405]; CUL1 (BioGRID/HPRD) [PMID 11717410, 26753747, 29103612].
FBXO32 interacts with CUL4A (BioGRID) [PMID 33462405]; CUL4B (BioGRID) [PMID 33462405]; DCTN1 (BioGRID) [PMID 33462405]; DCTN4 (BioGRID) [PMID 33462405]; DDX24 (BioGRID) [PMID 33462405]; DECR1 (BioGRID) [PMID 29142217]; DEK (BioGRID) [PMID 33462405]; DHCR24 (BioGRID) [PMID 33462405]; DHPS (BioGRID) [PMID 33462405]; DNM2 (BioGRID) [PMID 33462405]; DPP9 (BioGRID) [PMID 33462405]; DUSP1 (BioGRID) [PMID 19117950]; DYNC1LI1 (BioGRID) [PMID 33462405]; EHD4 (BioGRID) [PMID 33462405]; EIF2AK2 (BioGRID) [PMID 35271311]; EIF2B3 (BioGRID) [PMID 33462405]; EIF3F (IntAct/BioGRID) [PMID 18354498, 19073596]; EIF3M (BioGRID) [PMID 33462405]; ELAC2 (BioGRID) [PMID 33462405]; ELP1 (BioGRID) [PMID 33462405]; ERAL1 (BioGRID) [PMID 33462405]; ERLIN2 (BioGRID) [PMID 33462405]; FAF2 (BioGRID) [PMID 33462405]; FAM98A (BioGRID) [PMID 33462405]; FARSA (BioGRID) [PMID 33462405].
FBXO32 interacts with FBXO25 (BioGRID) [PMID 20473970]; FUBP3 (BioGRID) [PMID 33462405]; GDI1 (BioGRID) [PMID 33462405]; GIGYF2 (BioGRID) [PMID 33462405]; GLG1 (BioGRID) [PMID 33462405]; GMPPA (BioGRID) [PMID 33462405]; GMPS (BioGRID) [PMID 29142217]; GNA13 (BioGRID) [PMID 33462405]; GNAS (BioGRID) [PMID 33462405]; GNL1 (BioGRID) [PMID 33462405]; GPKOW (BioGRID) [PMID 33462405]; GTF3C1 (BioGRID) [PMID 33462405]; GTPBP10 (BioGRID) [PMID 33462405]; GTPBP4 (BioGRID) [PMID 33462405]; HELLS (BioGRID) [PMID 33462405]; HERC5 (BioGRID) [PMID 33462405]; HGS (BioGRID) [PMID 33462405]; HMCES (BioGRID) [PMID 33462405]; HSPA14 (BioGRID) [PMID 33462405]; HSPBP1 (BioGRID) [PMID 33462405]; IDH3B (BioGRID) [PMID 33462405]; IGF2BP1 (BioGRID) [PMID 29142217]; IGF2R (BioGRID) [PMID 33462405]; ILVBL (BioGRID) [PMID 33462405]; IPO9 (BioGRID) [PMID 33462405].
FBXO32 interacts with KDM2A (IntAct/BioGRID) [PMID 23414517]; KHDRBS3 (BioGRID) [PMID 21725612]; KLF4 (BioGRID) [PMID 28068319]; KRR1 (BioGRID) [PMID 33462405]; LACTB (BioGRID) [PMID 33462405]; LAMP1 (BioGRID) [PMID 29142217]; LAS1L (BioGRID) [PMID 33462405]; LBR (BioGRID) [PMID 33462405]; LRWD1 (BioGRID) [PMID 33462405]; LTA4H (BioGRID) [PMID 33462405]; LYAR (BioGRID) [PMID 33462405]; MACROH2A1 (BioGRID) [PMID 33462405]; MAD1L1 (BioGRID) [PMID 33462405]; MAPK3 (BioGRID) [PMID 33462405]; MAVS (BioGRID) [PMID 29142217]; MCMBP (BioGRID) [PMID 33462405]; METTL2B (BioGRID) [PMID 33462405]; MLH1 (IntAct/BioGRID) [PMID 20706999]; MORF4L1 (BioGRID) [PMID 33462405]; MPI (BioGRID) [PMID 33462405]; MRI1 (BioGRID) [PMID 33462405]; MRPL37 (BioGRID) [PMID 33462405]; MRPL39 (BioGRID) [PMID 33462405]; MRPS35 (BioGRID) [PMID 33462405]; MRPS5 (BioGRID) [PMID 33462405].
FBXO32 interacts with MRPS9 (BioGRID) [PMID 33462405]; MSH2 (BioGRID) [PMID 33462405]; MSTO1 (BioGRID) [PMID 33462405]; MTHFD1L (BioGRID) [PMID 33462405]; MYBPC3 (BioGRID) [PMID 19850579]; MYOD1 (BioGRID) [PMID 15531760]; MYOG (IntAct/BioGRID) [PMID 23414517]; NADK2 (BioGRID) [PMID 33462405]; NAE1 (BioGRID) [PMID 33462405]; NAGK (BioGRID) [PMID 33462405]; NAMPT (BioGRID) [PMID 33462405]; NCAPG (BioGRID) [PMID 33462405]; NCDN (BioGRID) [PMID 33462405]; NCKAP1 (BioGRID) [PMID 33462405]; NCLN (BioGRID) [PMID 33462405]; NIBAN2 (BioGRID) [PMID 33462405]; NME7 (BioGRID) [PMID 33462405]; NOC4L (BioGRID) [PMID 33462405]; NOP56 (BioGRID) [PMID 33462405]; NPLOC4 (BioGRID) [PMID 33462405]; NSF (BioGRID) [PMID 33462405]; NSUN4 (BioGRID) [PMID 33462405]; NUP107 (BioGRID) [PMID 33462405]; NUP155 (BioGRID) [PMID 33462405]; NUP37 (BioGRID) [PMID 33462405].
FBXO32 interacts with NUP88 (BioGRID) [PMID 33462405]; NUP98 (BioGRID) [PMID 33462405]; OGA (BioGRID) [PMID 33462405]; OGFR (BioGRID) [PMID 33462405]; OGT (BioGRID) [PMID 33462405]; OSBPL9 (BioGRID) [PMID 33462405]; PAF1 (BioGRID) [PMID 33462405]; PAK2 (BioGRID) [PMID 33462405]; PARVA (BioGRID) [PMID 33462405]; PC (BioGRID) [PMID 33462405]; PDLIM1 (BioGRID) [PMID 33462405]; PDLIM5 (BioGRID) [PMID 33462405]; PFKM (BioGRID) [PMID 33462405]; PKN1 (BioGRID) [PMID 33462405]; PLAA (BioGRID) [PMID 33462405]; PLEC (BioGRID) [PMID 33462405]; PMPCA (BioGRID) [PMID 33462405]; PMPCB (BioGRID) [PMID 33462405]; PNKP (BioGRID) [PMID 33462405]; POFUT1 (BioGRID) [PMID 33462405]; POLR2A (BioGRID) [PMID 33462405]; POP1 (BioGRID) [PMID 33462405]; PPM1F (BioGRID) [PMID 33462405]; PPME1 (BioGRID) [PMID 33462405]; PPP1R8 (BioGRID) [PMID 33462405].
FBXO32 interacts with PRIM2 (BioGRID) [PMID 33462405]; PRKACA (BioGRID) [PMID 33462405]; PRPSAP1 (BioGRID) [PMID 33462405]; PSMC4 (BioGRID) [PMID 29142217, 33462405]; PSMD12 (BioGRID) [PMID 33462405]; PWP2 (BioGRID) [PMID 33462405]; RBX1 (BioGRID/HPRD) [PMID 11717410, 26753747]; RCN2 (BioGRID) [PMID 33462405]; RECQL (BioGRID) [PMID 33462405]; RPL29 (BioGRID) [PMID 33462405]; RRP8 (BioGRID) [PMID 33462405]; RSL1D1 (BioGRID) [PMID 33462405]; SAMHD1 (BioGRID) [PMID 33462405]; SAP30BP (BioGRID) [PMID 33462405]; SDAD1 (BioGRID) [PMID 33462405]; SEC23A (BioGRID) [PMID 33462405]; SEC61A1 (BioGRID) [PMID 33462405]; SERPINB5 (BioGRID) [PMID 21725612]; SERPINB6 (BioGRID) [PMID 33462405]; SH3GL1 (BioGRID) [PMID 27720640]; SH3GL2 (BioGRID) [PMID 27720640]; SH3GL3 (BioGRID) [PMID 27720640]; SKP1 (IntAct/BioGRID/HPRD) [PMID 11717410, 23414517, 26753747]; SLC25A10 (BioGRID) [PMID 29142217]; SMARCA4 (BioGRID) [PMID 33462405].
FBXO32 interacts with SMARCA5 (BioGRID) [PMID 33462405]; SMARCD1 (BioGRID) [PMID 33462405]; SMC4 (BioGRID) [PMID 33462405]; SMU1 (BioGRID) [PMID 33462405]; SPTLC1 (BioGRID) [PMID 29142217]; SSB (BioGRID) [PMID 29142217]; STT3A (BioGRID) [PMID 33462405]; STT3B (BioGRID) [PMID 33462405]; SUPT6H (BioGRID) [PMID 33462405]; SURF4 (BioGRID) [PMID 33462405]; TBCE (BioGRID) [PMID 33462405]; TBR1 (BioGRID) [PMID 33462405]; TEX10 (BioGRID) [PMID 33462405]; TFG (BioGRID) [PMID 33462405]; TIMM44 (BioGRID) [PMID 33462405]; TJP1 (BioGRID) [PMID 33462405]; TMEM43 (BioGRID) [PMID 33462405]; TOP2A (BioGRID) [PMID 33462405]; TOR1AIP2 (BioGRID) [PMID 33462405]; TRIP12 (BioGRID) [PMID 33462405]; TRMT1 (BioGRID) [PMID 33462405]; TRMT2A (BioGRID) [PMID 33462405]; TSG101 (BioGRID) [PMID 33462405]; TTC4 (BioGRID) [PMID 33462405]; TTLL12 (BioGRID) [PMID 33462405].
FBXO32 interacts with TTN (BioGRID) [PMID 34702928]; TUBA1C (BioGRID) [PMID 33462405]; TUBB2A (BioGRID) [PMID 33462405]; TUBB3 (BioGRID) [PMID 33462405]; TUBB6 (BioGRID) [PMID 33462405]; TUBGCP3 (BioGRID) [PMID 33462405]; U2SURP (BioGRID) [PMID 33462405]; UAP1 (BioGRID) [PMID 33462405]; UBE3A (BioGRID) [PMID 33462405]; UBXN1 (BioGRID) [PMID 33462405]; UCHL5 (BioGRID) [PMID 33462405]; UNC45A (BioGRID) [PMID 33462405]; USP11 (BioGRID) [PMID 33462405]; USP32 (BioGRID) [PMID 33462405]; USP48 (BioGRID) [PMID 33462405]; UTP20 (BioGRID) [PMID 33462405]; VPS16 (BioGRID) [PMID 33462405]; VPS26B (BioGRID) [PMID 33462405]; VTA1 (BioGRID) [PMID 33462405]; WDR3 (BioGRID) [PMID 33462405]; YTHDC1 (IntAct/BioGRID) [PMID 30021884].
FBXO32 is in a complex with CUL1 (IntAct) [PMID 14681455, 15520277, 15531760, 18354498, 25944903, 34178666 and 1 more]; RBX1 (IntAct) [PMID 14681455, 15520277, 15531760, 18354498, 25944903, 34178666 and 1 more]; SKP1 (IntAct) [PMID 14681455, 15520277, 15531760, 18354498, 25944903, 34178666 and 1 more].